# H3K14ac_H9 (part 1 of 2)

Organism: Homo sapiens
Source: Harmonizome dataset Roadmap Epigenomics Histone Modification Site Profiles
Set type: histone modification site profile
Association: gene-histone modification site profile associations by modification of histone near gene in cell or tissue
Measurement: histone DNA-binding by ChIP-seq

Genes (4518):
AACS, AAMP, AAR2, AARD, AARS2, AARSD1, AASDHPPT, ABCA1, ABCB10, ABCB4, ABCB7, ABCC5, ABCD3, ABCE1, ABCG2, ABHD1, ABHD10, ABHD17A, ABHD17C, ABHD18, ABI1, ABI2, ABRAXAS1, ABT1, ACAA2,
ACAD10, ACAD11, ACAD8, ACADSB, ACAP1, ACAP2, ACAT2, ACBD3, ACER3, ACIN1, ACO1, ACO2, ACOT1, ACOT13, ACOT4, ACOT9, ACOX3, ACP7, ACSBG1, ACTA1, ACTG2, ACTL6A, ACTN2, ACTR10, ACTR2,
ACTR3C, ACTR5, ACYP2, ADAM17, ADAMTS3, ADAMTS4, ADAMTS6, ADAMTSL3, ADAT2, ADCK1, ADCK2, ADCY7, ADD1, ADGRA3, ADGRG5, ADGRG6, ADGRL4, ADI1, ADIPOR2, ADISSP, ADM2, ADORA2A, ADPRH, ADPRM, ADSL,
AFAP1, AFDN-DT, AFG1L, AFG2A, AFG3L1P, AFMID, AGBL2, AGBL3, AGK, AGL, AGO3, AGPAT2, AHCTF1, AHI1, AHI1-DT, AHR, AIDA, AIG1, AIMP2, AK3, AK5, AKAP10, AKAP17A, AKAP9, AKIP1,
AKR1A1, AKT1S1, AKTIP, ALAS1, ALDH16A1, ALDH1B1, ALDH1L1, ALDH4A1, ALDH5A1, ALDH6A1, ALDH9A1, ALG10, ALG11, ALG12, ALG2, ALG3, ALG6, ALKBH4, ALKBH8, ALOX12, ALS2, ALYREF, AMACR, AMDHD1, AMER1,
AMIGO2, AMN1, AMZ2, AMZ2P1, ANAPC1, ANAPC10, ANAPC11, ANAPC13, ANAPC15, ANAPC16, ANAPC2, ANGEL1, ANK3, ANKIB1, ANKLE2, ANKRA2, ANKRD12, ANKRD13C, ANKRD13C-DT, ANKRD17, ANKRD18B, ANKRD26, ANKRD27, ANKRD33B, ANKRD42,
ANKRD44, ANKRD45, ANKRD49, ANKS1A, ANKS1B, ANKZF1, ANLN, ANO10, ANO5, ANO6, ANXA5, ANXA7, AP1G1, AP1G2, AP1S2, AP3B1, AP3D1, AP3M2, AP3S1, AP4B1, AP4E1, AP5Z1, APAF1, APBB3, APEX1,
APEX2, APIP, APLF, APOE, APOM, APOO, APPBP2, APPL1, AQP11, AQP4-AS1, AQR, ARAP2, ARB2A, ARF4, ARFGAP2, ARFGEF2, ARFGEF3, ARFIP1, ARFIP2, ARHGAP1, ARHGAP10, ARHGAP17, ARHGAP29, ARHGAP5, ARHGEF37,
ARID1B, ARID4A, ARID4B, ARIH1, ARIH2, ARIH2OS, ARL1, ARL14EP, ARL15, ARL16, ARL2, ARL2-SNX15, ARL2BP, ARL4A, ARL6, ARL6IP6, ARMC10, ARMC6, ARMC7, ARMC8, ARMCX3, ARNT2, ARPC1A, ARPC4, ARPC4-TTLL3,
ARPC5, ARPC5L, ARRDC1-AS1, ARRDC2, ARSI, ARSJ, ARSK, ART5, AS3MT, ASAH2B, ASAP1-IT1, ASAP2, ASAP3, ASB1, ASB7, ASF1B, ASPM, ASTE1, ASXL1, ASXL2, ASXL3, ATAD1, ATAD2B, ATAD5, ATF1,
ATG10, ATG12, ATG13, ATG14, ATG16L1, ATG16L2, ATG2A, ATG2B, ATG4B, ATG7, ATG9A, ATL2, ATM, ATMIN, ATOH8, ATOSA, ATP10A, ATP10D, ATP11B, ATP1B1, ATP1B3, ATP23, ATP2A2, ATP5F1A, ATP5F1B,
ATP5F1C, ATP5MC1, ATP5MC2, ATP5MC3, ATP5MJ, ATP5MK, ATP5PB, ATP5PO, ATP6V0A1, ATP6V0B, ATP6V1E1, ATP6V1G2, ATP6V1H, ATP8B1, ATP8B3, ATRAID, ATRNL1, ATXN1L, ATXN2L, AUP1, AURKA, AURKAIP1, AURKB, AUTS2, AVEN,
AXDND1, B2M, B4GALNT4, B4GALT3, B4GALT4, B4GALT5, B4GALT6, B9D1, B9D2, BAALC-AS2, BABAM2, BAHD1, BANK1, BARD1, BATF2, BAX, BBLN, BBOF1, BBOX1, BBS10, BBS4, BBS7, BCAP29, BCAS2, BCAS3,
BCCIP, BCKDHA, BCKDHB, BCL2L10, BCL2L11, BCL2L12, BCL7B, BCO1, BCS1L, BDNF-AS, BDP1, BEND6, BEST1, BET1, BEX1, BEX2, BICD1, BIN2, BIRC2, BIRC5, BLM, BLMH, BLOC1S3, BLOC1S6, BLVRA,
BMAL2, BMP2K, BMS1, BMS1P4, BNC2, BOC, BOD1, BOLA3, BOLA3-DT, BORA, BORCS8, BORCS8-MEF2B, BPHL, BRAF, BRAP, BRCA1, BRCA2, BRD9, BRI3BP, BRIX1, BRME1, BROX, BRPF1, BRWD1, BSDC1,
BTAF1, BTBD10, BTBD17, BTBD6, BTBD9, BTD, BTF3L4, BTG1, BTN2A3P, BTN3A2, BTRC, BUD13, BUD23, BUD31, BYSL, C10orf88, C11orf24, C11orf58, C11orf65, C11orf68, C11orf91, C12orf56, C12orf60, C14orf119, C14orf39,
C15orf40, C15orf61, C16orf46, C16orf96, C17orf100, C18ORF21, C18orf32, C18orf63, C19orf25, C19orf47, C1D, C1orf115, C1orf21, C1orf226, C1orf52, C1orf53, C1orf74, C1orf94, C1QBP, C1RL-AS1, C22orf23, C2CD3, C2orf15, C2orf42, C2orf68,
C2orf69, C3orf38, C3orf52, C3orf62, C3orf80, C4orf36, C5orf15, C5orf34, C6orf52, C7orf25, C8orf33, C9orf43, C9orf78, CA13, CA14, CA3, CA5BP1, CA8, CAB39, CAB39L, CABIN1, CACNA1A, CACNA1D, CACNA1E, CACNA1I,
CACNA2D1, CACTIN, CADPS2, CAGE1, CALM2, CALU, CAMK2D, CAMK2N2, CAMK4, CAMKMT, CAMSAP2, CAND1, CANT1, CANX, CAPN15, CAPN7, CAPRIN1, CAPRIN2, CAPZA1, CARF, CARINH, CARM1, CARMIL1, CARMIL2, CARMIL3,
CARNMT1, CARS2, CASC2, CASC3, CASP8AP2, CAST, CASZ1, CATIP, CATSPERE, CATSPERG, CBLL1, CBY1, CC2D1A, CC2D2B, CCAR1, CCDC102B, CCDC107, CCDC121, CCDC134, CCDC137, CCDC138, CCDC142, CCDC163, CCDC167, CCDC171,
CCDC175, CCDC178, CCDC18, CCDC180, CCDC191, CCDC22, CCDC24, CCDC25, CCDC28A, CCDC28B, CCDC34, CCDC38, CCDC51, CCDC59, CCDC6, CCDC62, CCDC66, CCDC77, CCDC82, CCDC87, CCDC88A, CCKBR, CCN4, CCNA2, CCNB2,
CCND2, CCNE1, CCNE2, CCNG1, CCNG2, CCNH, CCNJL, CCNL2, CCNT1, CCNT2, CCNYL1, CCS, CCSER1, CCT2, CCT3, CCT5, CCT6A2P, CCT6B, CD177, CD209, CD24, CD2AP, CD2BP2, CD47, CD58,
CD79A, CD8A, CDADC1, CDAN1, CDC123, CDC14B, CDC23, CDC25A, CDC26, CDC42EP5, CDC42SE2, CDC5L, CDC7, CDC73, CDCA5, CDCA7, CDCP1, CDH11, CDH24, CDH4, CDIN1, CDK1, CDK13, CDK16, CDK19,
CDK2, CDK5RAP2, CDK7, CDK8, CDKAL1, CDKL2, CDKN2AIP, CDKN3, CDR2, CDT1, CDV3, CEBPE, CELF1, CELF6, CELSR3, CENATAC, CENPC, CENPE, CENPH, CENPK, CENPL, CENPP, CENPU, CENPV, CENPW,
CEP131, CEP152, CEP162, CEP170B, CEP19, CEP20, CEP250, CEP295, CEP350, CEP44, CEP55, CEP57, CEP57L1, CEP63, CEP76, CEP83, CEP85, CES2, CES5AP1, CETN3, CFAP119, CFAP210, CFAP221, CFAP263, CFAP298,
CFAP300, CFAP36, CFAP418, CFAP43, CFAP61, CFAP69, CFAP70, CFAP91, CFL1P1, CFTR, CGGBP1, CGRRF1, CH25H, CHAC2, CHAMP1, CHCHD1, CHCHD3, CHCHD5, CHCHD6, CHD7, CHEK2, CHERP, CHGB, CHIC1, CHIC2,
CHLSN, CHM, CHMP1A, CHMP2B, CHMP3, CHMP4C, CHRAC1, CHRNA5, CHRNB2, CHST6, CHST7, CHST9, CHTF18, CHTF8, CIAO2B, CIAO3, CIAPIN1, CIBAR2, CIMAP3, CIMIP2B, CIMIP6, CIP2A, CIPC, CISD2, CISD3,
CIT, CKAP2L, CKAP5, CLCN2, CLCN3, CLCN7, CLCNKB, CLDN1, CLGN, CLHC1, CLIP1, CLNS1A, CLOCK, CLPX, CLSTN1, CLSTN3, CLTC, CLTCL1, CLU, CLVS2, CLXN, CLYBL, CMC2, CMPK1, CMSS1,
CMTM6, CMTM8, CMTR1, CMYA5, CNIH3, CNOT1, CNOT11, CNOT3, CNOT4, CNOT6L, CNOT7, CNOT9, CNPY4, CNST, CNTLN, CNTN4, COA5, COA6, COBLL1, COG2, COG3, COG8, COL12A1, COL14A1, COL15A1,
COL22A1, COL24A1, COL25A1, COL6A4P1, COL7A1, COL9A3, COLCA1, COMMD10, COMMD2, COMMD6, COMMD8, COMMD9, COPA, COPB2, COPE, COPG1, COPG2, COPS2, COPS3, COPS7A, COPS7B, COPZ1, COQ10B, COQ2, COQ3,
COQ4, COQ5, COQ7, COQ8B, COQ9, COTL1, COX10, COX11, COX15, COX16, COX17, COX18, COX4I1, COX5A, COX7A2, COX7A2L, COX7C, COXFA4, CPAP, CPLANE1, CPNE8, CPQ, CPSF3, CPSF4, CPSF7,
CPT1C, CPVL, CPXM1, CR1, CR2, CREBL2, CRELD1, CRIPT, CRISPLD1, CROT, CRPPA, CRTC1, CRTC3, CRYGB, CRYGN, CRYZ, CS, CSAD, CSGALNACT2, CSNK1G1, CSNK2A1, CSNK2A2, CSTF1, CSTF2T, CTCFL,
CTDP1, CTDSPL2, CTHRC1, CTNNAL1, CTNS, CTPS2, CTR9, CTSA, CTSL, CTSO, CUL1, CUL2, CUL3, CUTC, CWC15, CWC25, CWF19L1, CWF19L2, CXCL16, CXCL3, CXCL5, CXCL6, CYB561D2, CYB5D2, CYB5R3,
CYB5R5, CYCS, CYP2U1, CYP39A1, CYP4X1, CYP51A1, CYP7B1, CYRIB, CYTH2, CZIB, DAAM1, DACH2, DAD1, DAGLB, DAP, DAP3, DARS1, DARS2, DAW1, DBF4, DBI, DBR1, DCAF1, DCAF10, DCAF12,
DCAF12L1, DCAF13, DCAF16, DCAF4, DCAF8, DCAKD, DCBLD1, DCBLD2, DCLK1, DCLRE1B, DCP1A, DCP1B, DCPH1, DCTD, DCTN1, DCTN4, DCTN5, DCTN6, DCTPP1, DCUN1D2, DDHD2, DDOST, DDX1, DDX11, DDX19A,
DDX21, DDX23, DDX31, DDX39A, DDX3X, DDX41, DDX42, DDX46, DDX47, DDX49, DDX5, DDX50, DDX51, DDX52, DDX54, DDX55, DDX59, DDX6, DECR1, DEDD, DEGS1, DELE1, DENND10, DENND10P1, DENND1B,
DENND2B, DENND2C, DENND4A, DENND5B, DERA, DERL2, DES, DESI1, DEUP1, DGKD, DGKE, DHCR7, DHDDS, DHFR2, DHODH, DHPS, DHRS1, DHRS13, DHRS4, DHTKD1, DHX29, DHX34, DHX35, DHX38, DHX57,
DHX8, DIAPH2, DIMT1, DIS3, DIS3L, DIS3L2, DISP1, DISP3, DKC1, DKFZP434J0226, DKK3, DLD, DLEU2, DLEU7, DLG1, DLG5, DLGAP1, DMAC2, DMAC2L, DMAP1, DMC1, DMTF1, DMWD, DMXL1, DMXL2,
DNAAF10, DNAAF19, DNAAF6, DNAH11, DNAH14, DNAH3, DNAH7, DNAI7, DNAJA1, DNAJA3, DNAJB1, DNAJB2, DNAJB6, DNAJB9, DNAJC13, DNAJC14, DNAJC18, DNAJC19, DNAJC21, DNAJC27, DNAJC27-AS1, DNAJC28, DNAJC3, DNAJC30, DNM1,
DNM2, DNM3, DNPEP, DNPH1, DNTTIP2, DOCK11, DOK1, DOK5, DOLK, DOLPP1, DPCD, DPF2, DPH3, DPH5, DPM1, DPM3, DPP4, DPY19L2, DPY19L4, DPY30, DPYSL5, DR1, DRC1, DRC12, DRG2,
DROSHA, DSC3, DSEL, DSTYK, DTL, DTNA, DTWD1, DTWD2, DTX3, DTYMK, DUS2, DUS3L, DUS4L, DUSP12, DUSP14, DUSP3, DXO, DYM, DYNC1LI1, DYNC1LI2, DYNC2H1, DYNLRB2, DYNLT1, DYNLT3, DYNLT5,
DYRK1B, DZIP3, E2F5, E2F6, E2F7, EAF1, EAF2, EAPP, EARS2, EBP, ECD, ECH1, ECHDC2, ECHDC3, ECI1, ECI2, ECT2L, EDC3, EDEM2, EDEM3, EDF1, EDRF1, EEF1AKMT2, EEF1B2, EEF1D,
EEF1E1, EEF1E1-BLOC1S5, EEF1G, EFCAB13, EFCAB6, EFCAB7, EFHC1, EFHC2, EFNA1, EFNA3, EFNA4, EFTUD2, EGFEM1P, EHBP1, EHMT1, EID1, EID2, EID3, EIF1AX, EIF1B, EIF2A, EIF2B3, EIF2B5, EIF2D, EIF2S3,
EIF3A, EIF3B, EIF3D, EIF3E, EIF3I, EIF3J, EIF4B, EIF4EBP1, EIF4H, EIF5, EIF5B, ELAC1, ELAC2, ELAPOR2, ELK1, ELL, ELMO2, ELMOD2, ELMOD3, ELOA, ELOF1, ELOVL4, ELOVL7, ELP1, ELP3,
ELP4, EMB, EMBP1, EMC3, EMC4, EMC6, EMC7, EMC8, EME1, EMILIN1, EML4, EMSY, ENAH, ENDOG, ENDOV, ENO1, ENO1-AS1, ENO2, ENO4, ENOSF1, ENPP5, ENSA, ENTPD4, ENTPD5, ENTPD7,
ENTR1, EP300, EP400P1, EPB41L4A, EPB41L5, EPC2, EPHX3, EPM2AIP1, EPN1, EPRS1, EPS15L1, EPS8, ERAL1, ERAP1, ERBB2, ERBIN, ERC1, ERCC1, ERCC5, ERCC6, ERCC6L2, ERCC6L2-AS1, ERCC8, ERG28, ERGIC2,
ERH, ERLIN1, ERN1, ERP29, ERP44, ESF1, ESPNL, ESR2, ESRP1, ESYT2, ESYT3, ETAA1, ETFRF1, ETV2, ETV5, EXO1, EXO5, EXOC2, EXOC3, EXOC3-AS1, EXOC4, EXOC7, EXOC8, EXOSC1, EXOSC3,
EXOSC4, EZH1, EZH2, F3, FAABTP, FAAP24, FAF2, FAHD1, FAHD2A, FAM107A, FAM110A, FAM110C, FAM114A1, FAM114A2, FAM120C, FAM135A, FAM149B1, FAM156A, FAM161A, FAM161B, FAM162A, FAM162B, FAM168B, FAM171A1, FAM181B,
FAM184B, FAM185A, FAM193B, FAM201A, FAM216A, FAM227B, FAM229B, FAM234A, FAM234B, FAM241B, FAM32A, FAM3C, FAM50B, FAM86C1P, FAM86DP, FAM86EP, FAM8A1, FAN1, FANCA, FANCD2, FANCF, FANCG, FANCL, FAR1, FARS2,
FARSB, FASTKD2, FASTKD4, FAT4, FAU, FAXDC2, FBF1, FBL, FBN2, FBXL13, FBXL14, FBXL17, FBXL18, FBXL19-AS1, FBXL20, FBXL21P, FBXL3, FBXL4, FBXL5, FBXL9P, FBXO11, FBXO16, FBXO17, FBXO27, FBXO30,
FBXO31, FBXO33, FBXO38, FBXO4, FBXO42, FBXO45, FBXO47, FBXO48, FBXO7, FBXW2, FBXW4, FBXW8, FBXW9, FCHO2, FCHSD2, FCSK, FDFT1, FDXACB1, FECH, FEM1A, FEN1, FGD2, FGF14-IT1, FGFR1OP2, FGFRL1,
FHIP1B, FHIT, FHOD1, FIGNL1, FIP1L1, FITM2, FKBP10, FKBP11, FKBP4, FKBP5, FLACC1, FLAD1, FLCN, FLJ30679, FLJ33534, FLJ37035, FLT3, FLVCR1, FLVCR1-DT, FLYWCH2, FMC1, FMR1, FN1, FN3K, FNDC3A,
FNDC3B, FNIP1, FNIP2, FOXA3, FOXL2, FOXL2NB, FOXM1, FOXN2, FOXRED1, FOXRED2, FPGT, FPGT-TNNI3K, FRA10AC1, FRAS1, FRAT2, FREM2, FREM3, FRG1, FRMD3, FRMD4B, FRMD6-AS1, FRYL, FSAF1, FTCDNL1, FTO,
FUBP3, FUNDC1, FUT2BP, FUT4, FUT9, FXR2, FXYD6, FYRD1, G2E3, G3BP2, GAB1, GABARAPL1, GABPA, GAL, GAL3ST1, GALE, GALK1, GALK2, GALNS, GALNT11, GALNT13, GAPVD1, GAREM1, GARRE1, GART,
GAS2L3, GATAD1, GATB, GATC, GATD1, GATD3, GBA1LP, GBE1, GCA, GCC2, GCDH, GCLM, GCNT2, GCSH, GDAP2, GDF3, GEMIN6, GEMIN8P4, GET4, GFOD2, GFUS, GGA1, GGPS1, GIN1, GIPC1,
GIPC2, GJB5, GJB7, GJC1, GJC3, GK, GK5, GLB1L, GLDN, GLG1, GLI2, GLIPR1L2, GLMN, GLOD4, GLRA3, GLRB, GLRX, GLRX3, GLRX5, GLT8D1, GLT8D2, GMCL1, GMEB1, GMEB2, GMFB,
GMNN, GMPPB, GMPR2, GMPS, GNA12, GNA13, GNAO1, GNB1L, GNB4, GNG12, GNL3, GNMT, GNPAT, GNPNAT1, GNRH2, GNRHR2, GOLGA1, GOLGA2, GOLGA3, GOLGA4, GOLGA5, GOLGB1, GOLIM4, GOLM2, GOLT1A,
GOLT1B, GOPC, GORAB, GORASP1, GOSR1, GOT1, GP5, GP9, GPATCH2, GPATCH3, GPC2, GPC6, GPCPD1, GPHRA, GPI, GPM6B, GPN1, GPR137B, GPR137C, GPR155, GPR161, GPR173, GPR176, GPR19, GPR27,
GPR37, GPR63, GPR83, GPSM2, GPX1, GPX8, GRB14, GREB1L, GRIN2A, GRIPAP1, GRK5, GRPEL1, GRWD1, GSTCD, GSTM1, GSTM4, GSTO1, GSTO2, GTF2A1, GTF2B, GTF2E2, GTF2F1, GTF3C1, GTF3C4, GTF3C5,
GTF3C6, GTPBP10, GTPBP4, GTPBP8, GTSE1, GTSE1-DT, GUCD1, GUF1, GUSB, GUSBP5, GXYLT1, GYS1, H2AC20, H2AZ2, H2BC18, H2BC21, H2BC26, H2BC4, H3-3A, H3P6, HAAO, HABP4, HACD1, HACD2, HACE1,
HACL1, HAGH, HAGHL, HAP1, HARBI1, HARS1, HARS2, HAS2, HASPIN, HAT1, HAUS2, HAUS4, HAX1, HBEGF, HBP1, HBS1L, HDAC1, HDAC3, HDAC6, HDHD2, HDHD5-AS1, HDIP1, HDLBP, HDX, HEATR1,
HEATR5A, HEATR6, HEBP1, HECTD1, HECTD3, HECW2, HELQ, HEMK2, HENMT1, HERC1, HERC4, HEXA, HEXA-AS1, HEXD, HEXIM1, HGF, HGS, HIGD1A, HIGD2A, HIGD2B, HIKESHI, HILPDA, HINFP, HIRA, HIRIP3,
HLA-E, HLA-L, HLTF, HMBOX1, HMBS, HMCES, HMCN1, HMGB1, HMGB2, HMGCL, HMGCR, HMGN4, HMGN5, HMGXB3, HMMR, HMSD, HNMT, HNRNPA1, HNRNPA1P10, HNRNPA2B1, HNRNPA3, HNRNPAB, HNRNPD, HNRNPDL, HNRNPH1,
HNRNPH2, HNRNPUL2, HNRNPUL2-BSCL2, HOMER2, HOMEZ, HOOK3, HP1BP3, HPD, HPRT1, HRG, HS2ST1, HS3ST4, HSCB, HSD17B11, HSD52, HSF1, HSF2, HSF2BP, HSP90AA1, HSP90B1, HSPA13, HSPA4, HSPA4L, HSPA8, HSPA9,
HSPB6, HSPBP1, HTATSF1, HTR7, HTT, HTT-AS, HUS1, HVCN1, HYCC2, HYDIN, HYI, HYKK, IARS1, IBTK, ICA1L, ICAM1, ICAM3, ICE1, ICE2, IDE, IDH3B, IDH3G, IDNK, IDS, IFI35,
IFIH1, IFNAR1, IFNL1, IFT140, IFT172, IFT20, IFT22, IFT52, IFT54, IFT56, IFT57, IFT70B, IFT74, IFT88, IFTAP, IGF2BP1, IGF2BP2, IGHMBP2, IGSF8, IKBIP, IKZF5, IL10, IL17C, IL17RA, IL17REL,
IL40, IL4I1, IL6ST, ILF2, ILKAP, IMMP1L, INA, ING2, ING3, ING5, INKA2, INO80, INO80E, INPP5F, INSR, INTS10, INTS12, INTS13, INTS2, INTS4, INTS5, INTS6, INTS7, INTS9, INTU,
INVS, IP6K1, IPMK, IPO8, IQCB1, IRAG1-AS1, IRAK1BP1, IRAK3, IREB2, IRGQ, IRX3, ISCA1, ISOC1, IST1, ITGA1, ITGA2, ITGB1BP1, ITGB3BP, ITGB5, ITGB8, ITM2A, ITPKC, ITPR1, ITPRID2, ITPRIPL1,
ITSN2, IZUMO1R, JAK1, JAK2, JAKMIP2, JHY, JKAMP, JMJD1C, JMJD8, JPH1, JRKL, JUN, KANK1, KANSL2, KANSL3, KAT5, KAT6A, KAT7, KAT8, KATNAL1, KATNB1, KATNIP, KBTBD2, KBTBD4, KCND2,
KCNG3, KCNJ3, KCNJ6, KCNMB2, KCNN2, KCNQ5, KCTD1, KCTD13, KCTD17, KCTD18, KCTD20, KCTD3, KCTD5, KCTD7, KCTD9, KDELR2, KDF1, KDM2A, KDM2B, KDM4D, KDM5A, KDM6A, KDSR, KHDC4, KHDRBS1,
KHDRBS2, KIAA0586, KIAA0825, KIAA1328, KIAA1958, KICS2, KIF12, KIF14, KIF18B, KIF20A, KIF27, KIF2A, KIF3B, KIF7, KIF9, KIN, KISS1R, KIZ, KLF10, KLF4, KLF6, KLF8, KLHDC1, KLHDC10, KLHDC2,
KLHDC3, KLHDC4, KLHDC7B, KLHDC9, KLHL12, KLHL18, KLHL2, KLHL22, KLHL23, KLHL27, KLHL32, KLHL4, KLHL5, KLHL8, KLK6, KLLN, KMT2A, KMT2E, KNL1, KPNA4, KPNA6, KPNB1, KPTN, KRABD3, KRABD5,
KRCC1, KREMEN1, KRIT1, KRR1, KRT1, KRTAP5-5, KRTAP5-9, KRTCAP3, KSR2, KTN1, KTN1-AS1, KXD1, L2HGDH, L3HYPDH, L3MBTL2, LACTB2, LAGE3, LAMA2, LAMC2, LAMP1, LAMTOR3, LAMTOR4, LAMTOR5, LANCL1, LARS2,
LATS1, LAYN, LCA5, LCMT1, LCMT2, LCORL, LCP2, LCTL, LDAH, LDLRAP1, LDOC1, LEO1, LEPR, LEPROT, LETM1, LETMD1, LGALS8-AS1, LGI2, LGMN, LHFPL2, LIAS, LIAT1, LIFR, LIG3, LIMA1,
LIN7C, LIN9, LINC00235, LINC00339, LINC00426, LINC00469, LINC00471, LINC00520, LINC00523, LINC00526, LINC00612, LINC00652, LINC01547, LINC01558, LINS1, LIPT1, LKAAEAR1, LLGL2, LLPH, LMAN1, LMBRD2, LMTK2, LNPEP, LNX2, LOC100128164,
LOC100128398, LOC100128682, LOC100130451, LOC100130880, LOC100130899, LOC100130987, LOC100131564, LOC100131655, LOC100134368, LOC100268168, LOC100270746, LOC100270804, LOC100272217, LOC100287015, LOC100288069, LOC100288181, LOC100288842, LOC100288974, LOC100289230, LOC100289361, LOC100289473, LOC100289495, LOC100294362, LOC100499484, LOC100505622,
LOC100505715, LOC100506083, LOC100506207, LOC100506314, LOC100507250, LOC100507462, LOC100507501, LOC100507564, LOC100507634, LOC145783, LOC148413, LOC150776, LOC150935, LOC151484, LOC155060, LOC257396, LOC284023, LOC284798, LOC285626, LOC286189, LOC339529, LOC339874, LOC389247, LOC391322, LOC440700,
LOC441242, LOC643542, LOC645434, LOC646762, LOC652276, LOC728613, LOC728730, LOC728739, LOC728752, LOC730102, LONP1, LPAR2, LPAR3, LPCAT1, LPCAT3, LPCAT4, LPIN1, LPIN2, LRBA, LRCH3, LRFN5, LRIF1, LRIG2, LRP10, LRP12,
LRPAP1, LRPPRC, LRR1, LRRC1, LRRC25, LRRC40, LRRC42, LRRC46, LRRC56, LRRC57, LRRC58, LRRC8C, LRRC8C-DT, LRRCC1, LRRFIP2, LRRIQ1, LRRIQ3, LRWD1, LSG1, LSM1, LSM14A, LSM4, LSR, LTA4H, LTAP1,
LTN1, LUZP1, LUZP2, LUZP6, LXN, LYAR, LYPLA2, LYRM2, LYRM4, LYSMD1, LYSMD3, LYSMD4, MACC1, MACF1, MACROH2A1, MAD2L1, MAF1, MAGED1, MAGI2, MAGI3, MAGOH, MAGOHB, MAIP1, MAK16, MALSU1,
MAN1A2, MAN1B1, MAN2B2, MAN2C1, MANBA, MANF, MANSC1, MAP1LC3B2, MAP1S, MAP2K1, MAP2K4, MAP2K5, MAP2K7, MAP3K11, MAP3K13, MAP3K14, MAP3K5, MAP3K7, MAP4, MAP4K2, MAP4K3, MAP9, MAPK1, MAPK10, MAPK12,
MAPK1IP1L, MAPK8IP1, MAPK8IP3, MAPKAP1, MARCHF10, MARCHF3, MARCHF6, MARCKS, MARF1, MAST2, MASTL, MATCAP2, MATN3, MAU2, MAVS, MBD5, MBIP, MBNL3, MBOAT2, MBP, MCCC2, MCEE, MCF2L2, MCFD2, MCM10,
MCM3, MCM8, MCMDC2, MCOLN2, MCPH1, MCRIP1, MCRS1, MCUB, MDH1, MDH1B, MDM2, ME1, ME2, MEAF6, MECR, MED10, MED11, MED13, MED17, MED19, MED21, MED22, MED28, MED29, MED4,
MED6, MED7, MED8, MEGF10, MEGF9, MEMO1, MEPE, MESP2, METAP1, METAP1D, METAP2, METTL1, METTL13, METTL16, METTL18, METTL22, METTL23, METTL25, METTL2B, METTL3, METTL5, METTL6, METTL9, MEX3B, MFAP3,
MFSD12, MFSD6, MGAT2, MGC2889, MGC72080, MIA3, MIB1, MIB2, MICAL1, MICALL2, MICU1, MICU2, MICU3, MIEF1, MIEN1, MIGA2, MIMS1, MIMS2, MINDY2, MIPOL1, MIR1281, MIR1292, MIR139, MIR142, MIR148A,
MIR153-1, MIR1538, MIR1539, MIR155HG, MIR181A2HG, MIR183, MIR192, MIR210HG, MIR2110, MIR2278, MIR3124, MIR3150A, MIR3150B, MIR3154, MIR3178, MIR3184, MIR31HG, MIR320A, MIR34B, MIR3652, MIR3661, MIR3665, MIR378D1, MIR423, MIR4270,
MIR4277, MIR4301, MIR4479, MIR4482, MIR4519, MIR4522, MIR4523, MIR4665, MIR4683, MIR4692, MIR4707, MIR4738, MIR4741, MIR4754, MIR4761, MIR4767, MIR484, MIR539, MIR564, MIR574, MIR611, MIR632, MIR638, MIR639, MIR760,
MIR933, MIS18A, MISO1, MIXL1, MKI67, MKKS, MKNK2, MLF1, MLH1, MLKL, MLYCD, MMAA, MMAB, MMADHC, MMGT1, MMP16, MMS22L, MNMIP1, MNS1, MOB3A, MOB3B, MON1A, MON1B, MON2, MORN2,
MORN5, MOSPD1, MOXD1, MPC1, MPHOSPH10, MPHOSPH6, MPHOSPH8, MPI, MPND, MPV17, MPV17L2, MPZL2, MPZL3, MRE11, MRM3, MRNIP, MROH8, MRPL1, MRPL10, MRPL11, MRPL12, MRPL13, MRPL15, MRPL19, MRPL2,
MRPL21, MRPL24, MRPL27, MRPL32, MRPL33, MRPL37, MRPL38, MRPL39, MRPL41, MRPL43, MRPL44, MRPL46, MRPL47, MRPL49, MRPL50, MRPL55, MRPL58, MRPL9, MRPS11, MRPS12, MRPS14, MRPS16, MRPS18C, MRPS21, MRPS22
